# signature

Organism: Homo sapiens
Source: Harmonizome dataset GeneRIF Biological Term Annotations
Set type: biological term
Association: gene-biological term associations from literature-supported statements describing functions of genes
Measurement: association by literature curation

Genes (280):
TNFRSF1B, SLC20A2, MIR99B, B3GAT3, CHGA, SLC2A1, CFTR, PIK3CA, MMP28, HOXB5, IRF5, BRCA1, SP1, OAS1, E2F3, WT1, REST, NOTCH2, MTAP, DYSF, SERPINE1, IRF9, FOXP3, TRPM7, KRT16,
IFNA2, CRTC1, KAT6A, SNAI2, MIR21, JAK3, IDH1, TIMP2, HUNK, PTTG1, ERBB2, NRAS, H19, STAT3, WDFY2, MIR195, NOD2, CUX1, HOXA6, IFNW1, TNFRSF13B, GATA1, SDC2, PTP4A3, GNL3,
EGFR, FOXO4, CAV1, IL13, NOTCH1, IDH2, VHL, PKD1L2, CCL5, PRL, C1QB, IFNB1, MIR199A2, MCM9, HMGA2, HDAC1, TNFSF13B, LIN28A, MAPK1, KRT6A, KLF4, KRT5, APOBEC3G, CREB1, MIRLET7C,
ESR2, CASP1, PGR, HDAC7, CCN3, HOXA9, SCML1, LCK, ABCB1, CRP, MDC1, G6PC1, CASP3, BRCA2, MIR144, MAPK8, GATA3, NR4A2, RB1, HGF, MIR365B, KISS1, MYC, WNT11, ACP5,
PROM1, MAPRE1, IL6, ROBO1, OSM, UHRF1, ABCC1, PDK1, CXCL12, SERPINH1, IKZF1, CTNNB1, CDKN2D, IGF1, INHBA, TP53, ALDH1A1, TIMP1, CD24, LGALS3, REL, KPNA2, TET1, SULT1A1, RNASET2,
MIR181B1, TACC1, SP3, FOXA1, BCL11A, TERT, MIR181A1, IFNA1, GPX3, PKD1L3, FOXM1, MAPK3, AURKA, ESR1, FGF2, NANOG, FOXP1, PSEN1, HTR2A, SF3B1, NFKB1, YAP1, APOBEC3H, NCF1C, HOXB7,
GLRA1, TRPV6, CRK, IFNL1, PEBP1, BMPR2, MIR143, CD44, EPAS1, SEPTIN7, MIR365A, CA9, PLK1, ATM, HIF1A, ZNF175, IL10, APC, GSK3B, TGFA, AICDA, CLU, MECOM, FUCA1, RECK,
NPM1, TAGLN, CD200, STAT1, THY1, HOXB6, MS4A1, ZBTB16, KLHDC8B, JAK1, ACKR1, TGFB1, POU5F1, SNRPN, AR, SOX9, PBX3, ERG, MIR193B, IL1R2, MIR199A1, E2F1, ALK, MICA, MIR210,
THBS2, THBS1, MIR34A, IL27, KCNQ1OT1, FOXO1, DDAH2, G6PD, NEWENTRY, MUC1, LOX, TAP2, SIRT2, BCL2L1, CHEK2, TIAL1, UGT3A1, MZB1, EDN1, MECP2, DUSP1, IL1B, S100A9, MTOR, ABCC2,
PGF, STAU1, SST, PML, TAP1, LYN, CCN6, BRI3, NDRG2, CHMP2B, DUX4, CDKN1B, BRD2, CXCL10, IFNG, CIC, RHOC, BAX, SDHB, CXCL8, ARHGDIB, KIF14, MIR548C, BRAF, PTGS2,
SMC1A, MMP14, FBLN5, RAB7A, MIR99A, ITGAV, HMOX1, ADAR, LIPF, ETV1, KRT6B, C9orf72, CFLAR, SPP1, CDKN2A, MAPT, NAT1, ASCL2, GBX2, APOBEC3F, MET, KRAS, FGF8, FLT3, CEBPB,
PTEN, ATR, YARS1, THBS4, NDRG1
